# ADAT2

Organism: Homo sapiens
Source: miEAA, miRTarBase mature

microRNAs (48):
hsa-miR-6867-5p, hsa-miR-5011-5p, hsa-miR-6083, hsa-miR-520b-3p, hsa-miR-302e, hsa-miR-574-5p, hsa-miR-6505-3p, hsa-miR-5010-3p, hsa-miR-204-5p, hsa-miR-223-5p, hsa-miR-8485, hsa-miR-4799-5p, hsa-miR-520d-3p, hsa-miR-548t-3p, hsa-miR-372-3p, hsa-miR-520a-3p, hsa-miR-302b-3p, hsa-miR-6739-3p, hsa-miR-520c-3p, hsa-miR-526b-3p, hsa-miR-106a-5p, hsa-miR-211-5p, hsa-miR-5006-3p, hsa-miR-93-5p, hsa-miR-6818-5p,
hsa-miR-20a-5p, hsa-miR-375-3p, hsa-miR-302c-3p, hsa-miR-302a-3p, hsa-miR-106b-5p, hsa-miR-519d-3p, hsa-miR-548t-5p, hsa-miR-1277-5p, hsa-miR-4755-5p, hsa-miR-17-5p, hsa-miR-147a, hsa-miR-190a-3p, hsa-miR-642b-5p, hsa-miR-373-3p, hsa-miR-548az-5p, hsa-miR-20b-5p, hsa-miR-4735-5p, hsa-miR-302d-3p, hsa-miR-520e-3p, hsa-miR-548ap-3p, hsa-miR-8068, hsa-miR-623, hsa-miR-548aa
